Organism: Homo sapiens
Source: Rat Genome Database Pathway Ontology annotations
Evidence codes: EXP inferred from experiment

Genes annotated directly: EXP from SMPDB (30):
ABAT ACAA2 ACAD8 ACADM ACADS ACADSB ACAT1 ALDH2 ALDH6A1 AOX1 AUH BCAT1 BCKDHA BCKDHB DBT DLD ECHS1 HIBADH HIBCH HMGCL HMGCS2 HSD17B10 IVD MCCC1 MCCC2
MCEE MMUT OXCT1 PCCA PCCB

Pathway: methylmalonate semialdehyde dehydrogenase deficiency pathway
A rare autosomal recessive disorder resulting from alterations purine-pyrimidine and/or amino acid metabolic pathways.
Identifier: PW:0001809
Parent terms: is a inborn error of amino acid metabolism pathway; is a inborn error of purine-pyrimidine metabolism pathway
